# normal cellular aspartate level

Organism: Schizosaccharomyces pombe
Source: PomBase single-locus phenotype annotations

A cell phenotype observed in the vegetative growth phase of the life cycle in which the amount of L-aspartate measured in the cell is normal (i.e. indistinguishable from wild type).

Genes whose perturbation gives this phenotype (3):
- tsc2 (Rheb GAP, tuberin Tsc2): tsc2delta (deletion, Substance quantification) PMID:14718525
- tsc1 (Rheb GAP, hamartin Tsc1): tsc1delta (deletion, Substance quantification) PMID:14718525
- vma1 (V-type ATPase V1 domain-containing subunit A): vma1delta (deletion, Substance quantification) PMID:19734666

Identifier: FYPO:0001725
Synonyms: normal cellular aspartate level during vegetative growth; normal cellular L-aspartate level; normal level of aspartate in cell
Parent terms: is a normal level of substance in cell during vegetative growth
